Gene list: ZNF35 human tf ARCHS4 coexpression
Species: Homo sapiens
Database: Enrichr library ARCHS4 TFs Coexp
Set type: genes whose expression correlates most with the named gene across public RNA-seq samples
Resource: http://amp.pharm.mssm.edu/archs4

Genes (299):
COPS3, HMGB3, CCT6A, RP11-5A11.1, RP11-795A2.2, MSH2, CCT2, TNPO1, CEP126, PSMA4, SLC16A1, RP11-287D1.3, MRPL50, GTF3C4, ZNF608, GMNN, BARD1, TMEM167A, POGZ, TIMM10, MORF4L1, SRP9, MTRNR2L12, SALL4, TERF1,
TARS1, CLP1, CCNO, FBXO5, NUDT15, PARPBP, ENY2, TRPM7, ORC1, MNAT1, TET1, ZIC2, SMARCA5, ZNF732, MRPL47, XRCC5, CNIH4, ZNF770, GTPBP4, NOLC1, CBR4, HEATR1, HERPUD1, PIMREG, USP44,
FUBP1, SNRPA1, SORD2P, MAD2L1, TOR1AIP2, SNRPE, CDC123, ACAT2, ILF2, ZIC5, RP11-3K24.1, ZNF207, BCAT1, SRSF10, SSBP1, CNMD, CIP2A, FEN1, POU2F1, RARS2, WDR36, FZD7, MTHFD2, NUP58, BRIX1,
PSMA2, PHKB, ZNF644, GTF2A2, PAK1IP1, RPS6KC1, NLGN4X, FAM124B, C11orf91, MRPL13, IPO9, CDC6, KLHL9, TTLL13, PSMB2, ZBTB26, HELLS, MELK, WDHD1, CENPW, RP11-603B24.1, IPO5, USP42, TTK, CCT5,
NCAPG, SMARCAD1, UGP2, RP11-15H20.8, CRIPTO3, FANCM, RP11-24B13.2, RP11-460N11.2, KIF4A, DEPDC1, CHUK, NKX1-2, UBE2G1, MAPK6, KLHL23, RARS1, IARS1, ZNF551, PAICS, POLR3G, NEMP1, NCAPG2, PRPF40A, MPHOSPH6, PMS1,
ZGRF1, FAM133B, UNG, HNRNPC, PSMD14, NR6A1, MAK16, CSE1L, TRIM24, ZNF778, NME1, CTD-2336H13.1, BZW1, ATP6V1G1P7, ZNF587B, YY2, CDC25A, RSPRY1, TCP1, GTF2F2, HSPE1, ZNF254, CRIPTO, MRPL17, BIRC5,
GULP1, SACS, CKAP5, ZNF195, BRAF, HSPA14, CKS2, MBL1P, SLC16A2, THRAP3, ERCC6L, SPAG5, SF3B5, APOO, CBX5, CDV3, ZNF714, PRDX1, CAPRIN1, SKA3, KIF15, RO60, UBE2V2, EXOSC3, WEE1,
G3BP2, G3BP1, CENPU, CIBAR1, TFAP2B, HDAC2, CSNK2A1, CDC25C, LSM3, ARG2, RP11-240B13.2, EEF1E1, SSB, ZNF680, GINS2, TRIM59, TOMM5, KIF20B, L1TD1, TGS1, ZNF121, HSPA8, TCERG1, IGF2BP3, RAN,
COPS8, UBE2E2, VBP1, TSPAN6, PELO, TUBG1, PSMB5, CCNJ, VTA1, PRC1, BUB1, XRCC6, CHML, TBL1XR1, CCT3, DHX9, HAS2, ADNP2, DYNLL1, KIF23, PPIL1, ZNF355P, COA4, CCDC87, SUPT16H,
DNAJA1, BRCA2, SUB1, TSR1, PFN2, MTREX, NUTF2, E2F7, SPDL1, POLQ, HMGB3P4, AP3B2, C18orf54, HSP90AB1, ACTL6A, VASH2, PSMA3, MED21, NUFIP1, SENP1, RAD54B, GDI2, NOC3L, HAUS1, GINS1,
TSN, PHAX, TUBB, LDHB, EIF1AX, RBBP8, BTF3L4, SC5D, GNAI3, ZNF322, RP11-115M14.1, HACD3, VPS39, EIF4E, UBLCP1, ANKRD18CP, H2AZ1, MGA, QSER1, GSPT2, SET, MRPL39, SSR3, METAP2, CCNB1,
RTRAF, ASPM, ZSCAN23, KNOP1, HSPD1, FAM86B1, METTL5, MSANTD3, NPM1, IGIP, RP11-474L11.5, MED6, WDR75, DNAJC2, CFL1P1, LRP12, SINHCAF, URB2, NAA15, RRM1, JPT2, CKS1B, FAM169A, CCDC160
